# potassium ion transmembrane transporter activity (GO:0015079)

Organism: Drosophila melanogaster
Source: FlyEnrichr library GO Molecular Function 2018
Set type: genes annotated to a Gene Ontology molecular function

Genes (15):
CG42594, NKCC, CG43155, CG34396, CG10864, kcc, galene, Task6, CG10413, sand, Nha2, Task7, CG1688, Ncc69, CG12773
